# PD049579

Organism: Homo sapiens
Source: Probes & Drugs

Targets (9):
- CYP1A2 (cytochrome P450 family 1 subfamily A member 2): biochemical pActivity 5.6
- CYP3A4 (cytochrome P450 family 3 subfamily A member 4): biochemical pActivity 4.6
- DRD2 (dopamine receptor D2): agonist; biochemical pActivity 5.6
- DRD3 (dopamine receptor D3): agonist; biochemical pActivity 7.7
- FBXO3 (F-box protein 3): biochemical pActivity 4.75
- KDM4E (lysine demethylase 4E): biochemical pActivity 4.55
- KMT2A (lysine methyltransferase 2A): biochemical pActivity 4.4
- MEN1 (menin 1): biochemical pActivity 4.4
- TSHR (thyroid stimulating hormone receptor): biochemical pActivity 4.8
